Organism: Xenopus tropicalis
Source: Gene Ontology annotations
Aspect: molecular function
Evidence codes: IBA biological aspect of ancestor

Genes annotated directly (2):
- tmem30a (transmembrane protein 30A): enables, IBA
- tmem30b (transmembrane protein 30B): enables, IBA

Further genes annotated to more specific terms (2):
- atp8a1
- atp8b1 (ATPase phospholipid transporting 8B1)

GO term: aminophospholipid flippase activity
Enables the transfer of aminophospholipids from the exoplasmic to the cytosolic leaflet of a membrane, using energy from the hydrolysis of ATP. Aminophospholipids contain phosphoric acid as a mono- or diester and an amino (NH2) group.
Identifier: GO:0015247
Parent terms: is a flippase activity
Child terms with annotated genes: phosphatidylserine flippase activity (2)
